Organism: Danio rerio
Source: Alliance of Genome Resources disease annotations
Evidence codes: IEA electronic annotation

Associated genes (1):
- wnk3 (WNK lysine deficient protein kinase 3): implicated via orthology, IEA based on WNK3 (Hsa)

Disease: Prieto syndrome
A syndromic X-linked intellectual disability characterized by intellectual disability, facial dysmorphism, patella luxation, clinodactyly, subcortical cerebral atrophy, and abnormal growth of the teeth that has material basis in hemizygous mutation in the WNK3 gene on chromosome Xp11.
Identifier: DOID:0060805
Synonyms: MRXS2; Prieto-Badia-Mulas syndrome; Prieto X-linked mental retardation syndrome; PRS; WNK3-RELATED CONDITION; X-linked dysmorphic syndrome with mental retardation
Parent terms: is a syndromic X-linked intellectual disability; is a X-linked recessive disease; is a syndrome; is a Craniofacial Abnormalities
